microRNA set: mesonephric epithelium development
Species: Mus musculus
Database: miEAA, miRPathDB GO Biological process mature

microRNAs (2):
- mmu-miR-133a-3p
- mmu-miR-133b-3p
